abnormal respiratory motile cilium morphology
Mus musculus (genes given as human orthologs), Harmonizome dataset MPO Gene-Phenotype Associations

Abnormal arrangement of the structures of the axoneme, which is the cytoskeletal structure that forms the inner core of the motile cilium and displays a canonical 9 + 2 microtubular pattern of motile cilia studded with dynein arms. (Human Phenotype Ontology, HP_0005938)

Link: http://www.informatics.jax.org/searches/Phat.cgi?id=MP:0011050
Set type: phenotype
Association: gene-phenotype associations from phenotyping studies of knockout mice
Measurement: association by various assays depending on phenotype

Genes (12):
- FOXJ1 (forkhead box J1)
- MNS1 (meiosis specific nuclear structural 1)
- CBY1 (chibby 1, beta catenin antagonist)
- DNAH5 (dynein axonemal heavy chain 5)
- HYDIN (HYDIN axonemal central pair apparatus protein)
- ULK4 (unc-51 like kinase 4)
- TTLL1 (TTL family tubulin polyglutamylase complex subunit L1)
- AK7 (adenylate kinase 7)
- ODAD2 (outer dynein arm docking complex subunit 2)
- CRB3 (crumbs cell polarity complex component 3)
- KIF19 (kinesin family member 19)
- TEKT2 (tektin 2)
